Organism: Gallus gallus
Source: Gene Ontology annotations
Aspect: molecular function
Evidence codes: IBA biological aspect of ancestor; IEA electronic annotation

Genes annotated directly (1):
- IL12B (interleukin 12B): contributes to, IEA

Genes annotated directly: enables, IEA (19):
- IL21 (interleukin 21)
- IL13 (interleukin 13)
- LOC768614 (interferon type A3-like)
- A0A8V0YIF6
- IL4 (interleukin 4)
- LOC121106526 (interferon type A1/A2-like)
- A0A8V0XVQ3
- MIF (macrophage migration inhibitory factor)
- IFNKL1 (interferon kappa-like 1)
- IFNW1 (interferon omega 1)
- IL15 (interleukin 15)
- IL2 (interleukin 15)
- A0A8V0Y5L9
- LOC100858177 (interferon type A1/A2-like)
- LOC121108631 (interferon type A1/A2-like)
- A0A8V0Y5K4
- LOC776018 (interferon type A1/A2-like)
- IFNA3 (interferon)
- A0A8V0YIQ0

Genes annotated directly: enables, IBA (4):
CISH, SOCS1L, SOCS2, SOCS3

Further genes annotated to more specific terms (128):
- A0A3Q2TUG5
- A0A8V0XMR8
- A0A8V0YVQ4
- A0A8V1ADW6
- ADAM17 (ADAM metallopeptidase domain 17)
- ADAM8 (ADAM metallopeptidase domain 8)
- AMH (anti-Mullerian hormone)
- AvBD1 (avian beta-defensin 1)
- AvBD10 (avian beta-defensin 10)
- AvBD11 (avian beta-defensin 11)
- AvBD13 (avian beta-defensin 13)
- AvBD14 (avian beta-defensin 14)
- AvBD3 (avian beta-defensin 3)
- AvBD4 (avian beta-defensin 4)
- AvBD5 (avian beta-defensin 5)
- AvBD6 (avian beta-defensin 6)
- AvBD7 (avian beta-defensin 7)
- AvBD8 (avian beta-defensin 8)
- AvBD9 (avian beta-defensin 9)
- BRE (brain and reproductive organ-expressed (TNFRSF1A modulator))
- CCDC88A (coiled-coil domain containing 88A)
- CCL17 (C-C motif chemokine ligand 17)
- CCL19 (C-C motif chemokine ligand 19)
- CCL20 (C-C motif chemokine ligand 20)
- CCL29 (C-C motif chemokine ligand 29)
- CCL30A (C-C motif chemokine ligand 30A)
- CCL30B (C-C motif chemokine ligand 30B)
- CCL31 (C-C motif chemokine ligand 31)
- CCL36 (C-C motif chemokine ligand 33)
- CCL4
- CCL5 (C-C motif chemokine ligand)
- CCLI8 (C-C motif chemokine ligand 18)
- CCLL33 (C-C motif chemokine ligand 33)
- CD40LG (CD40 ligand)
- CDH5 (cadherin 5)
- CLCF1
- CNTF (ciliary neurotrophic factor)
- CRLF2
- CSF3 (colony stimulating factor 3)
- CX3CL1 (C-X3-C motif chemokine ligand 1)
- CXCL12 (C-X-C motif chemokine ligand 12)
- CXCL13 (C-X-C motif chemokine ligand 13)
- CXCL13L1 (C-X-C motif chemokine ligand 13 like 1)
- CXCL13L3 (C-X-C motif chemokine ligand 13-like 3)
- CXCL14 (C-X-C motif chemokine ligand 14)
- CXCL21 (C-X-C motif chemokine ligand 21)
- CXCL8 (C-X-C motif chemokine ligand 8)
- DAB2IP (DAB2 interacting protein)
- DEFB4A (defensin beta 4A)
- EDA (ectodysplasin A)
- EFNA5 (ephrin A5)
- ERAP1 (endoplasmic reticulum aminopeptidase 1)
- FADD (Fas associated via death domain)
- FASLG (Fas ligand (TNF superfamily, member 6))
- FEM1B (fem-1 homolog B)
- FERMT2 (fermitin family member 2)
- FRS2
- GATA3 (GATA binding protein 3)
- GH (growth hormone)
- GRB2
- GREM1 (gremlin 1, DAN family BMP antagonist)
- IL12A (interleukin 12A)
- IL12B2 (interleukin 12 beta 2)
- IL1B (interleukin 1, beta)
- IL34 (interleukin 34)
- IL5 (interleukin 5)
- IL6 (interleukin 6)
- IL6R
- IL6ST (interleukin 6 signal transducer)
- IL7 (interleukin 7)
- IL8L1 (interleukin 8-like 1)
- IL8L2 (interleukin 8 like 2)
- INFG (interferon gamma)
- IRAK4
- ITCH (itchy E3 ubiquitin protein ligase)
- ITGB3 (integrin subunit beta 3)
- JAK1 (Janus kinase 1)
- JAK2 (Janus kinase 2)
- JAK3 (Janus kinase 3)
- KITLG (KIT ligand)
- LEFTY1 (left-right determination factor 1)
- LIF (leukemia inhibitory factor)
- LIFR
- LOC107053928
- MSMP (microseminoprotein, prostate associated)
- NARS (asparaginyl-tRNA synthetase)
- NES (nestin)
- NTF3 (neurotrophin 3)
- OSMR
- P46157
- PGF (placental growth factor)
- PIBF1 (progesterone immunomodulatory binding factor 1)
- PIK3R1 (phosphoinositide-3-kinase regulatory subunit 1)
- PLCG1 (phospholipase C gamma 1)
- RASL11B (RAS like family 11 member B)
- RNF41 (ring finger protein 41)
- S100A14 (S100 calcium binding protein A14)
- SDCBP (syndecan binding protein)
- SH2B3 (SH2B adaptor protein 3)
- SHC1 (SHC adaptor protein 1)
- SIVA1 (SIVA1 apoptosis inducing factor)
- SMAD6 (SMAD family member 6)
- SPRED1 (sprouty related EVH1 domain containing 1)
- STAP1 (signal transducing adaptor family member 1)
- STAT1 (signal transducer and activator of transcription 1)
- TGFB1 (transforming growth factor beta 1)
- TGFB2 (transforming growth factor beta 2)
- TGFB3 (transforming growth factor beta 3)
- TGFBR2
- TGFBR2L
- TGFBRAP1
- TMBIM1 (transmembrane BAX inhibitor motif containing 1)
- TNFSF10 (tumor necrosis factor superfamily member 10)
- TNFSF11 (tumor necrosis factor superfamily member 11)
- TNFSF13B (tumor necrosis factor superfamily member 13b)
- TNFSF15 (tumor necrosis factor superfamily member 15)
- TNFSF8 (tumor necrosis factor superfamily member 8)
- TRAF1
- TRAF2
- TRAF3
- TRAF4
- TRAF5
- TRAF6
- TRIM37 (tripartite motif containing 37)
- TYK2 (tyrosine kinase 2)
- VEGFA (vascular endothelial growth factor A)
- VEGFC (vascular endothelial growth factor C)
- VEGFD (vascular endothelial growth factor D)

GO term: cytokine receptor binding
Binding to a cytokine receptor.
Identifier: GO:0005126
Synonyms: hematopoietin/interferon-class (D200-domain) cytokine receptor binding
Parent terms: is a signaling receptor binding
Child terms with annotated genes: ciliary neurotrophic factor receptor binding (5); erythropoietin receptor binding (1); granulocyte colony-stimulating factor receptor binding (1); growth hormone receptor binding (5); type I interferon receptor binding (11); type II interferon receptor binding (1); interleukin-2 receptor binding (2); interleukin-3 receptor binding (1); interleukin-4 receptor binding (3); interleukin-5 receptor binding (2); interleukin-6 receptor binding (6); interleukin-7 receptor binding (1); interleukin-12 receptor binding (5); leukemia inhibitory factor receptor binding (1); interleukin-1 receptor binding (2); macrophage colony-stimulating factor receptor binding (2); transforming growth factor beta receptor binding (11); neurotrophin receptor binding (7); vascular endothelial growth factor receptor binding (9); stem cell factor receptor binding (3); tumor necrosis factor receptor superfamily binding (25); chemokine receptor binding (43); interleukin-23 receptor binding (1)
